Gene set: Anteromedial nucleus, dorsal part
Species: Mus musculus (genes given as human orthologs)
Database: Harmonizome dataset Allen Brain Atlas Adult Mouse Brain Tissue Gene Expression Profiles
Set type: tissue
Association: gene-tissue associations by differential expression of gene across tissues
Measurement: gene expression by in situ hybridization

High expression (708):
NANOS1, LOXL2, CRLS1, MEFV, MRPS28, CD3D, IFNB1, INPP4B, NEB, P2RY1, HSPBAP1, MOSPD2, C6orf163, ZNF579, ENDOU, MICAL2, NFATC1, BMAL1, OR4K5, TSHR, COL25A1, CEP152, ZCCHC3, RBM27, LOC101929327,
CCDC136, DYNLT5, MRPL41, NANOS3, FLNB, NDOR1, PHKA2, TMEM8B, HENMT1, RRAD, AKR1E2, DDAH1, TRPM6, HIRA, COL2A1, DSG4, PAX1, KLF6, RBFOX1, MYO5C, STARD10, TLN2, PHLPP1, XRRA1, ANKRD2,
GLI2, SUV39H2, MSL1, LTN1, EPB41L4B, NXPE4, ANAPC7, GPR4, MCUB, MICAL3, SYT6, MARCO, AWAT2, DDIAS, RHOC, TOGARAM2, HNRNPH3, TGFB1, SHC1, USF3, MIEF2, TMEM131, RSPO1, RREB1, SULT1B1,
LOC100506944, SAYSD1, HIP1R, FRYL, GSS, TXNDC8, MGAT5B, ADPRHL1, GLIPR2, MTM1, KLK7, ZAP70, CCL25, HESX1, EPO, SCARF1, CACNA1G, TMEM258, YBEY, RUFY2, ZMAT4, PLGRKT, KLHL14, SCARB1, TLK2,
NT5E, LMNTD2, PROX1, STX11, ATXN1, PAXX, STARD6, ADGRG7, CTPS1, OR4E2, GABRB2, DNAI2, PAPPA2, MTA2, AQP2, SEPTIN10, FHDC1, TBXT, CHST10, C1QTNF7, FAM221B, RAD50, BRDT, KCNK15, RASL11A,
PYY, REPS2, KAT14, MRGBP, L1CAM, IGF1R, KLHL11, EGR4, MRGPRD, NECAB1, A1BG, MGST2, SERPINB2, MBIP, SMAD2, CERS4, LEF1, PPARGC1A, TSGA10, IAH1, LRTM2, POLA1, GGA2, RAB3C, LY6G6C,
PTPN3, CFAP161, COL12A1, PROM2, ZNF341, ATP10A, AP2M1, SPTY2D1, MEIG1, SLC1A2, SP2, RNF220, ARL8A, OGG1, ARHGEF5, PRKCH, SAMD5, CACNA1B, CBX4, CLMN, CHRNA4, LAMP2, TRIOBP, SLC29A2, ATOSB,
CES3, NAGS, OPRM1, SPATA22, TEKT5, PLA2G3, LTA4H, PTPN4, S100A13, RGMB, GRID2IP, TLR9, PLEKHG1, BLTP3B, IGFBP5, PCDHA13, CCDC134, CRELD1, BCCIP, FAR2, KCNJ12, ID4, ESR2, TRPM5, TBCK,
TP53I13, WDR45, GNB3, AVPI1, TMBIM4, GJC1, IQCE, MAP3K8, TRPV2, DSG3, SLC23A2, RAPGEF3, UNC80, RCSD1, EML1, CABCOCO1, AMOTL1, VANGL1, CFAP95, TDRD7, TRIT1, TAF1, PMVK, SMIM20, IGSF9B,
NIN, SEMA4D, PIK3CB, RBM45, IL10RA, BRF2, ZFHX3, CTNND1, PARD6B, PPP1R9B, CNGA4, PANK1, TNFSF14, ZDHHC12, TLCD2, HFM1, TMEM236, RTL6, SLC24A1, ANKUB1, STUM, RPH3A, SH2D4B, BBS9, FGF17,
OAS2, POSTN, CCDC18, COASY, LYRM4, SESN2, NPL, OSBPL3, EBI3, OXR1, CCDC125, ITSN1, DPYS, CRYL1, AMT, GBX2, PEAK1, HVCN1, BRME1, SLC15A5, CDK18, TRIM17, PRKCD, INPP5A, MAPK10,
ZC2HC1B, CWH43, TNFSF13, KCNC2, ESYT2, CFDP1, GART, GHRL, HRH3, TTC14, MB21D2, OXSR1, BAZ2A, TNNT1, ADGRA1, SHC3, PCDHB3, EPHA1, EPHA10, SIGLECL1, SCAI, SLC17A6, PCSK2, GRK3, RIT1,
TOM1, USHBP1, FBXO36, CORT, EIF1AY, GTF2IRD1, OR5A1, ZBTB21, LMOD2, OSBPL5, POLB, CTNNB1, TSGA13, CNNM1, ATF1, CPNE7, CREG1, CACNA1C, CNOT11, SNRNP35, DNAJC4, SNUPN, FOXM1, NOPCHAP1, COLEC11,
ADAMTS17, GADL1, CDNF, GJD3, GRIK4, APOBEC4, CHCHD3, WWC1, P4HA2, ERO1B, CD93, ARL5C, GPR153, DRC4, CDCA4, HS6ST1, CFAP126, UPK3BL1, RNF145, SARS1, GKN2, NEK1, STOX1, UQCC2, PUS7L,
GPX1, REG4, CYREN, FIGN, PAK1IP1, DRD3, KCNK4, DUS4L, NSMF, PALM2AKAP2, LLPH, TCF7L2, RETREG1, SLC5A8, TGDS, PDP1, SPOUT1, C10orf53, LRRC20, BRD1, ANKRD34C, PRKG2, BHLHE40, TM9SF1, SLITRK6,
CRYBG1, SERBP1, DNAI1, ADRA2B, ATP2C1, ENOX1, TIMP3, PHF5A, GRK5, DOCK6, UROS, USP15, AKAP7, NPB, SEL1L3, TYSND1, MUSK, ETS1, ZNF423, RUVBL2, ADAM12, CNTN4, OR4C3, XDH, NUDT7,
GAST, NTNG1, NCF4, MIF4GD, CDHR5, PHC3, RAB37, SH3D19, PPP4R4, TSSK4, AFAP1, MAOB, POLR3B, TNFRSF10A, GALNT5, WDR64, CD55, MARCHF5, ZBTB1, PCOLCE, BANF2, KPNA2, CIB4, AGRN, SPEM2,
ZNF689, DTL, PRPS2, ZBTB38, BCL7C, RGS16, TOX3, KCNS2, SHISAL1, ZBTB7B, SGIP1, SCIN, SELP, RAPSN, PCDHA7, CRB1, ACTL9, EML3, TAGAP, MAP3K9, DUSP4, TEX47, GPC1, MDH1B, GPR179,
FOXD2, AKAP13, TAOK2, POPDC1, MIER2, GRM1, MITF, MDFI, RIMS3, GDPD5, CENPU, WRAP73, NR2C1, SLC29A1, SLC6A17, TSG101, RIMS2, C1QL4, ABHD12B, ZNF407, RSRC1, LRRC46, VCL, ARK2C, NSF,
SLC39A13, LPO, ARVCF, PPFIBP1, ZC3H12A, RGS7, ELF1, PCDH8, C4orf50, CAPN5, C4orf36, NDRG1, EVA1B, SYT7, STAU2, METTL8, LY96, WDR38, SPAM1, RIC8A, GPR12, OFD1, SLIRP, SEMA4G, CACNG4,
TRPS1, ATP7A, FSIP1, EEIG1, KCNK16, RNF180, CCDC184, ATP1B1, ZMYND19, EP300, PCSK9, IMP4, MTTP, FAM50A, TUBB3, SYNPO2L, GABRA4, CDCA8, TUFM, SLC6A7, CDKL1, VHL, TIFA, ODAD2, PEX7,
CENPC, SLC4A3, CNTN3, TOX, PPP1R37, GALNT17, BEX1, HOXC6, EFTUD2, BORCS8, TEKTL1, ANKRD17, SLC2A13, NT5DC1, EXOC1, TMEM179B, TTC5, RORA, PAMR1, VSIG8, A4GALT, NKAPD1, GPAT2, SERPINB7, NAV2,
GLB1L2, GALR3, GBE1, SRRM4, DNAH2, ST6GALNAC1, ZFR2, SNTB1, AGFG1, CDC25B, GABRD, XYLT2, ADGRL3, GRM7, BMERB1, PPAN, NANOS2, SH3BGRL, TTLL7, C1orf54, SLC1A5, CAMK2D, GABBR2, FITM1, STRAP,
CRYBB3, LGALS2, APOL6, TERF2, KCNK18, NT5C, MRPS7, ZNF804A, SLCO1A2, CHRAC1, SPA17, TJAP1, SLC43A3, MEF2A, GLYAT, PLCD3, TM7SF3, LRRTM1, MAN2B2, GGA1, RORB, C2orf81, CHRNA9, POU2AF2, ZDHHC22,
CNIH3, TIMP2, CFAP70, RAMP3, MAOA, CPB1, SRPX2, CTNS, IBA57, DNAAF19, GEMIN7, ZNF658, CAVIN4, LHFPL6, IFT122, RASSF3, COL22A1, SEC22A, DNAH5, ZFAND6, OR9Q1, HOATZ, DCAF6, MIA, TMEM255B,
CDK5RAP3, TTC19, DYNC1LI1, KIFC2, ZWILCH, SYT9, TYW1, HMMR, SLC7A8, XIRP2, SUB1, TET2, NCDN, CFAP43, RD3, TTC21A, ERI1, STK11, LRR1, CTNNBIP1, NKAIN2, CFAP65, LSS, RGS11, UQCC6,
PPP1R3F, CLIP1, UMODL1, SHISA9, ADARB1, MORN4, ADAM11, TAS2R13, GMEB2, CABP2, PARP4, SOX2, TMEM150A, ZBTB4, GSTCD, SLITRK3, TTC29, CAPN10, MAP3K12, PCDHGC3, BSN, CYBA, GUSB, C1orf174, ABCC5,
MEGF9, SH2B2, TOP3A, TRPV4, HES3, GHR, HOOK1, DUT, RTL3, FGD3, SNX7, ADGRG6, ZNF319, SORCS3, AXIN2, CPSF1, CA9, RING1, CDKL5, SLC9A3, KCNN3, SRSF9, MYT1L, DZIP3, CSRP2,
LIPK, ANKRD6, ECHDC1, SCAND1, SH3BP4, OR6N1, MORN1, TULP3

Low expression (557):
SLC39A6, TMPRSS6, PGGHG, FUNDC1, VARS2, TAX1BP1, MSTN, MPL, MCM3AP, NAA60, PABPC4, SLC26A6, CSTF2T, SYNE4, L3MBTL4, ZNF770, MELK, ABLIM2, ZFAND2B, GFM2, CHST15, FGB, MMS22L, NNMT, PRSS12,
RYR2, GPR85, PIK3R1, BRD8, WDR27, SYN3, MPP4, ZG16, PFKFB4, DNAJB13, NUTF2, PTP4A2, GSE1, GORASP1, SOAT2, THBD, KCNC4, SLC4A7, ILF2, OOSP2, POU4F3, TAAR6, HSPA14, UBE2V1, CNTF,
KIFC1, CAMK2G, IL25, LRRC61, RBCK1, RNF40, NFIB, PRMT2IP, SCRG1, MUC13, QPCT, BRICD5, TRPA1, TRAPPC4, DPAGT1, ITFG1, TTLL4, ULK1, FEM1A, B4GALT6, MCRIP2, RASIP1, DCAF4, KCNA7, CFAP418,
SCNN1B, STAC2, SEPTIN6, TAF4B, LYZL4, GUCA1B, CKAP2L, LAMTOR1, SLC25A46, SOCS5, MTHFD2, RPP25, DDX59, TMEM121B, YPEL5, DLGAP2, TNFRSF11B, LZTFL1, ZNF22, RMND5B, FBXW5, ELMOD1, NUFIP1, CD2, PPM1D,
DNAJB12, CDK2AP1, SLC19A2, EMP2, MIB1, MBNL3, NAA20, VAV2, PLA2G4B, CCDC63, NPTX1, LMAN2, RPS7, RPS12, RBMX2, SLC28A2, ARL5A, TMEM9B, CABP7, AIMP2, PCLAF, ACTC1, RRM2B, NRAS, KCNV2,
MAML3, PRMT9, CSNK2B, AGTR1, CLPB, SDHAF3, ADAMDEC1, IHH, HMOX2, TOPORS, IGFBP6, CD177, KPNA3, PIEZO2, SRGAP3, TRAPPC2, PRKCI, STK3, VGLL4, ZNF362, RNF167, OSR1, GCGR, BEST2, TMEM52B,
NEGR1, PHF6, ADRA2A, SKI, ADGRL2, PDZK1, ADAT2, BCL2L10, GMFB, CDKN2B, VAMP8, PCDHB14, NCAM2, TIMD4, OVCA2, LCLAT1, ALKBH5, DCAF17, APLNR, INVS, RASL11B, PDIA3, KPNA1, RAB5IF, WASHC5,
STX12, GNAZ, E2F3, ZNF467, POLD3, NWD2, BRD3, TMPRSS11D, SLC7A6OS, C1GALT1, DENND4C, TMEM218, LOC100129361, TLE6, PELI3, FIGNL1, CDK1, POMK, CHRNA7, CD164, CDCA5, NKAP, TRAPPC2L, PKIG, HTR3B,
TMEM147, FASLG, FST, GLIS2, CLVS2, BCAS2, LCA5L, KBTBD2, TAGLN2, IL13, SELENOO, SEL1L, RHOQ, IGHMBP2, GTF2H2, TFRC, ZNF583, HSPB2, OR51D1, INTS7, SLC26A8, ACKR1, VMO1, FHL2, GPT,
NUP155, NFYB, TFEC, CDC26, MRPL44, TOR1A, ZNF202, TCFL5, CIP2A, CD96, PPP2R2B, COL7A1, CYP2S1, TOP2B, DHRS7, LDOC1, ASPHD2, RAX, CRHR1, GADD45A, C1orf21, UGP2, ACTR3, MSRB2, GLE1,
PIN4, CLDND1, TRIM27, RNPEPL1, SLC31A2, IPMK, SMIM19, ABCB6, ORMDL3, CCRL2, DEF6, HTRA1, TEX35, GTF2E1, GBP5, SPX, CDH9, CTSK, OTUD6B, PIPOX, CCDC126, EFCAB7, DNA2, COQ10A, SRPRA,
REX1BD, USP42, PLEKHO2, LIME1, ENPP1, SLC25A36, PFKFB3, ARSK, HSPB6, KLHL42, ZZZ3, MINPP1, SMG6, SLC22A16, CBX3, TMEM178A, UBL4A, LCORL, AGFG2, BMPR1B, RAB2A, TINAGL1, DND1, TNFSF12, PARM1,
ACTG1, SERPINI1, ERP29, DNAJC19, FAM78B, BCL9L, FAM78A, ANKRD65, TSC22D2, DPF2, PENK, MEGF8, NDST4, PFN2, TAF1D, RABL3, FNDC3A, ZC3H12B, SGPP1, PIGC, CDKN2AIP, COX16, SF3B3, BLZF1, CHCHD1,
UGT2A3, MAPRE1, INSC, CMTM3, POLR2G, DOK5, MPO, CFAP58, TOR1B, PSMD12, ARV1, LUM, GOLPH3L, PPP2CA, MANBAL, PAPOLA, RPS19, ARL1, NR2C2AP, APLP1, ZDHHC20, CLDN10, SSBP2, ZNF438, OMG,
CNGA2, DMBX1, STX1B, RHOH, GRHL1, ANO9, JMJD4, C3orf38, C5orf63, EFHD1, ALG1, USB1, PIM2, SLC4A10, RNF208, ARNT2, MTRES1, VPS26C, G6PC1, TRAF3IP3, VMP1, TSSC4, MRPL24, YKT6, TMEM43,
CHRD, TMEM143, ULBP1, TPP1, VAMP4, NAA10, DHH, TTLL12, NOM1, EIF1AD, ZDHHC13, POLE4, COL6A1, VNN1, RNASEH2B, GSDMA, GALNT11, TNPO1, PADI3, GALNT15, ELOC, C2orf42, TFAP2B, PABPC1, YAE1,
DENND5B, NFIL3, EYA2, PSPH, REEP6, TRIM38, MOB3B, TST, WASHC4, KLHL1, CREB3L3, SFXN4, SIPA1L3, ARMCX5, C11orf86, PRELID3A, TNK2, AKT1S1, NGEF, WASHC1, TMA16, MBTD1, TFAP2A, UBE2E2, DPF3,
PIGG, TRDN, NRAP, SYNCRIP, SORL1, MYBPC1, TNFRSF12A, CYP39A1, GRIPAP1, TUT4, SAMSN1, ATP13A3, CENPQ, FAIM, ACO2, CLPTM1, GCFC2, VPS16, PHYHIPL, HERPUD2, NDUFV2, AURKAIP1, DMWD, HIP1, MND1,
SLC12A6, TAT, DDX51, GPR143, PMS2, SIX1, RRP36, SMG5, AP5Z1, TBC1D1, SLC35F6, SDCBP, NAP1L3, C5AR1, SDHA, OR52B2, EXOC7, PLAC8L1, WDTC1, MINDY1, UNCX, INHBC, GPR18, SMARCA4, BDKRB1,
TSC1, ADAT1, CFAP184, SLC35F5, ANKRD12, PANX3, LRRC8E, SAMD15, TERF2IP, DHX34, RETN, MAP4K1, CSNK1G2, RAD51AP1, PPIB, ASPH, ADA, RNF139, ABI2, LCK, TSLIG2, PRKAA2, ZNF426, INPP5F, PLA2G2C,
HSPB1, KRT73, SNRNP27, ZNF24, XRCC2, CPN2, TRAM2, IPO8, SCFD2, BIRC7, SLA, COX17, MYOZ1, SLAMF6, CCR1, UEVLD, ATP5IF1, CCDC171, MEPCE, CLEC12B, ITPKC, GET4, TMEM94, C18orf54, NDUFA12,
ADGRA3, ACADL, SLC9A6, ATP8A1, GORAB, SMARCAL1, ATP6V1B2, LYSET, COG5, SLC7A2, KLHL31, CDC20, NUBP1, VPS26B, ZC3H4, SKAP2, CITED1, FAM135B, PGM3, MDGA1, CAD, HPCA, NIPBL, YES1, RIMS4,
KLHL15, ATP2C2, SCG3, CYP26A1, DPYSL4, TMEM60, B3GALT4
